Organism: Arabidopsis thaliana
Source: Gene Ontology annotations
Aspect: cellular component
Evidence codes: IMP mutant phenotype

Genes annotated directly (1):
- ADG1 (ADP glucose pyrophosphorylase 1): part of, IMP PMID:9680965

GO term: heterotetrameric ADPG pyrophosphorylase complex
A protein complex composed of four different subunits that possesses ADPG pyrophosphorylase activity. An example of this process is found in Mus musculus.
Identifier: GO:0030931
Parent terms: is a ADPG pyrophosphorylase complex
